Transcription factor: ZNF17 (zinc finger protein 17)
Species: Homo sapiens
Database: ChEA3 tissue library, all tissues
Content: genes co-expressed with the factor in samples of this tissue

Co-expressed genes (300):
RP11-517P14.7, B3GALNT1P1, FABP7P1, RPS16P5, AC115617.2, POU5F1P6, STMN1, RP11-231C14.6, ATP7A, DDX3Y, LRRC37A2, AC096921.2, RARRES2P2, CDK2AP2P2, SYT6, TMEM74, RP11-114F3.5, HCRTR2, GAPDHP60, CD83, RBPJ, LCOR, AC138645.2, COX7BP2, KRT222,
PRICKLE2, SCN2A, PDE1A, BLACE, GPRASP3, ANAPC4, RBM15, PRORSD1P, ANKRD46, ITGA4, TIMM9P2, ESCO1, DEFB122, RP3-465N24.5, RGPD2, ARG2, ZNF25, HSF2, AC011742.3, AL138479.3, VN2R19P, IGKV5-2, MTND4P10, AC009961.5, RP11-744K17.8,
RP11-720N19.1, CTD-2331H12.8, ZNF33B, HGF, SEPTIN14P19, CPLX4, RPS20P33, DYNC1LI1, MB21D2, CEP152, HIBCH, OR1J1, HECW1, SSR1, ARPIN-AP3S2, BANF1P1, MORC1, PAK1IP1, KIAA0825, ATP5F1AP10, DDX10P1, PIGK, NAPG, UBXN7, NDUFAF5,
RP11-347H15.3, ZNF596, RAB39A, ZNF91, CEP170, ATP5MC2P3, NR4A3, KMT2E, ZCCHC18, OTUD1, BTBD10, AKAP9, ZNF714, ST8SIA4, FAM218A, SMARCAD1, LINS1, ANKRD10, XPR1, EML1, UFSP2, SPATA9, TSBP1, GSTA4, FAM161A,
TM2D2, NRXN3, ARL8B, TBC1D30, LIG4, REL, TVP23A, TSEN2, FXYD6, DUSP19, ZNF525, CEP350, SUCLG2P4, CH17-472G23.1, MEF2C, RP11-619A10.1, BNIP3P16, PDZK1P1, GNAI3, ZHX1, UBA6, ZNF783, RP11-241F15.3, SRP9, PDS5B,
CIMIP6, PEX12, FNBP1L, ZFP14, GNG2, EIF4BP9, ABCC13, MMGT1, CAND1, RNGTT, CEP128, AC007906.1, GRIK2, YIPF1, ZNF737, PPP1R26P1, PCDHGA1, FAM117B, ZNF350, ARB2A, REEP1, SLC35D1, MLLT11, ZNF585A, XRCC2,
RP11-275F13.3, RRP7BP, ZNF439, PSPHP1, RAB18, ATL1, COQ3, RBM23, GUF1, GXYLT1, OTULIN, BLCAP, RARS1P1, ZBTB41, SLC16A14, ARL17B, SHPRH, DTWD2, KIDINS220, AP002962.1, RP11-290H9.2, GTPBP10, AC005480.1, BCLAF1, NREP,
LYRM7, PROKR2, OR7E126P, CDH7, LRRTM1, EPHA5, NXPH1, SMAP1, C12orf60, AP006285.1, AP006285.2, ZNF195, AKAP5, ZNF100, CTD-2554C21.2, GRIA4, CTTNBP2, NDUFA5, ATP6V0A1, ACSM1, RFTN1P1, RNF38, SRSF12, COX19, NUDT10,
GS1-124K5.2, OR6W1P, KIFAP3, CXADR, CALM2, CEP85, BRWD1, ZNF285, UBE2N, HAUS3, AC013399.3, DMAC2L, CUL4B, CSPP1, SULT6B1, SYNDIG1, SLC30A4, RAD17P2, RP1-232L22__B.1, TTC3, ESRRG, PDZRN4, NUDT3, FCGR1CP, KBTBD6,
CCNT2, MRFAP1L1, NDUFA9P1, PHTF2, TRMT10B, ELMOD3, RP11-792A8.3, PALB2, TRIM74, DHODH, LINC02898, MAGEL2, GOPC, ARL14EP, RPL7AP60, PHYHIPL, NUP58, REST, RP11-386I23.1, WDR5B, LHX6, RP11-606M12.1, NAP1L3, CXADRP3, MARCHF1,
LSMEM1, VBP1, AC073333.1, ZNF644, CEP170P1, GPR19, ASPA, TPH2, MFN1, PDIK1L, ZNF595, TAF1L, PARN, MPHOSPH9, OBI1, HTRA4, MARCHF6, FOXL2NB, CALHM3, SKP1, ARHGAP12, SH2D6, CERS5, HACL1, ASH1L,
ZNF322P1, ZNF28, RBBP4, CEP15, GPR85, ST18, MAGI2, THOC1, CTDSPL2, FAHD2A, AC024560.3, CXXC1P1, RPL21P50, ZNF454, RUFY2, RNF2, RP11-159H10.1, RP11-1415C14.3, PCMTD2, AL355480.3, MCMDC2, RP11-632K20.7, RTCA, MTUS2, PHAF1
